Organism: Mus musculus
Source: miEAA, GO Annotations indirect mature

microRNAs (80):
mmu-miR-140-5p, mmu-miR-339-5p, mmu-miR-466n-3p, mmu-miR-26a-5p, mmu-miR-181d-5p, mmu-miR-543-3p, mmu-miR-135a-5p, mmu-miR-759, mmu-miR-290a-5p, mmu-miR-125b-5p, mmu-miR-10a-5p, mmu-miR-743a-3p, mmu-miR-340-5p, mmu-miR-743b-3p, mmu-miR-335-5p, mmu-miR-135b-5p, mmu-miR-3079-5p, mmu-miR-5135, mmu-miR-546, mmu-miR-3085-3p, mmu-miR-139-5p, mmu-miR-665-3p, mmu-miR-329-3p, mmu-miR-758-3p, mmu-miR-3073a-5p,
mmu-miR-1264-3p, mmu-miR-466a-3p, mmu-miR-582-3p, mmu-miR-466d-3p, mmu-miR-467g, mmu-miR-17-5p, mmu-miR-335-3p, mmu-miR-181b-5p, mmu-miR-425-5p, mmu-miR-3064-5p, mmu-miR-181a-5p, mmu-miR-541-5p, mmu-miR-709, mmu-miR-149-5p, mmu-miR-138-5p, mmu-miR-298-5p, mmu-miR-669m-3p, mmu-miR-1896, mmu-miR-122-5p, mmu-miR-21a-5p, mmu-miR-686, mmu-miR-143-5p, mmu-miR-1b-3p, mmu-miR-3082-5p, mmu-miR-466e-3p,
mmu-miR-1946b, mmu-miR-451a, mmu-miR-29c-3p, mmu-miR-181c-5p, mmu-miR-362-3p, mmu-miR-34b-5p, mmu-miR-1938, mmu-miR-30e-5p, mmu-miR-1195, mmu-miR-3110-5p, mmu-miR-3089-5p, mmu-miR-5125, mmu-miR-292a-5p, mmu-miR-297b-3p, mmu-miR-125a-3p, mmu-miR-449a-5p, mmu-miR-301b-3p, mmu-miR-10b-5p, mmu-miR-466i-3p, mmu-let-7c-5p, mmu-miR-337-3p, mmu-miR-134-5p, mmu-miR-129-5p, mmu-miR-669f-3p, mmu-miR-690,
mmu-miR-706, mmu-miR-1199-5p, mmu-miR-328-3p, mmu-miR-804, mmu-miR-1946a

microRNA set: chromosome organization (GO:0051276)
